Organism: Gallus gallus
Source: Gene Ontology annotations
Aspect: biological process
Evidence codes: IBA biological aspect of ancestor; IEA electronic annotation; ISS sequence or structural similarity

Genes annotated directly (10):
- COIL (coilin): involved in, IBA
- DDX20 (DEAD-box helicase 20): involved in, IBA; IEA
- GEMIN5 (gem nuclear organelle associated protein 5): involved in, IBA; IEA
- GEMIN7 (gem nuclear organelle associated protein 7): involved in, IBA
- LSM4 (LSM4 homolog, U6 small nuclear RNA and mRNA degradation associated): involved in, IBA
- PRMT7 (protein arginine methyltransferase 7): involved in, IEA; ISS
- SNRPD2 (small nuclear ribonucleoprotein D2 polypeptide): involved in, IBA; IEA
- SNRPE (small nuclear ribonucleoprotein polypeptide E): involved in, ISS; IBA
- SNRPN (small nuclear ribonucleoprotein polypeptide N): involved in, ISS; IEA
- STRAP (serine/threonine kinase receptor associated protein): involved in, ISS; IBA; IEA

Genes annotated directly: involved in, IEA (9):
- GEMIN2 (gem nuclear organelle associated protein 2)
- PRMT5 (protein arginine methyltransferase 5)
- PRPF4B (pre-mRNA processing factor 4B)
- SART3 (squamous cell carcinoma antigen recognized by T-cells 3)
- SNRPC (small nuclear ribonucleoprotein polypeptide C)
- SNRPD1 (small nuclear ribonucleoprotein D1 polypeptide)
- SNRPF (small nuclear ribonucleoprotein polypeptide F)
- SNRPGP15 (small nuclear ribonucleoprotein polypeptide G pseudogene 15)
- TSSC4 (tumor suppressing subtransferable candidate 4)

Genes annotated directly: involved in, IEA; IBA (4):
CLNS1A, GEMIN4, GEMIN8, SNRPD3

Further genes annotated to more specific terms (6):
A0A8V0XAG1, LOC112530002, PRPF19, PRPF3, PRPF6, USP4

GO term: spliceosomal snRNP assembly
The aggregation, arrangement and bonding together of one or more snRNA and multiple protein components to form a ribonucleoprotein complex that is involved in formation of the spliceosome.
Identifier: GO:0000387
Parent terms: is a protein-RNA complex assembly; part of mRNA splicing, via spliceosome
Child terms with annotated genes: spliceosomal tri-snRNP complex assembly (9)
